Set: MET
Organism: Homo sapiens
Source: Harmonizome dataset KEA Substrates of Kinases
Set type: kinase
Association: substrate-kinase associations from low-throughput or high-throughput phosphoproteomics data
Measurement: association by data aggregation
MET proto-oncogene, receptor tyrosine kinase. The proto-oncogene MET product is the hepatocyte growth factor receptor and encodes tyrosine-kinase activity. The primary single chain precursor protein is post-translationally cleaved to produce the alpha and beta subunits, which are disulfide linked to form the mature receptor. Various mutations in the MET gene are associated with papillary renal carcinoma. Two transcript variants encoding different isoforms have been found for this gene. [provided by RefSeq, Jul 2008] (NCBI Entrez Gene Database, 4233)
Link: http://www.ncbi.nlm.nih.gov/gene/4233

Genes (6):
MET MST1R SHC1 DAPK3 GAB1 PTK2
